# PRKAA2 (protein kinase AMP-activated catalytic subunit alpha 2)

Organism: Homo sapiens
Source: KEA3, STRING.bind library
Content: physical partners from STRING

Interacting proteins (48):
SGK3, SESN3, CDK18, RPS6KB1, ATG101, PRKACG, ATG13, PRKAA1, STK39, CAMKK2, RB1CC1, RPS6KB2, CAMKK1, SLC2A10, SGK2, TEN1-CDK3, ULK3, SLC2A6, PRKAB2, PRKAG2, STRADB, SLC2A8, CDK3, CDK16, POLH,
SLC2A13, PRKAR1A, CDK1, ULK2, CAB39L, SLC2A12, SGK1, A1BG-AS1, PRKAG3, PRKAR2A, PRKACB, CDK14, ULK1, CDK17, SESN2, STRADA, OXSR1, PRKAG1, CDK2, PRKACA, CDK15, CAB39, PRKAB1
